# GOBP_PROTEIN_IMPORT

Organism: Homo sapiens
Source: MSigDB 2026.2.Hs, GO biological process

protein import

Members (9):
CHRD, PRF1, APOE, LAMP2, CLU, GPIHBP1, HSPA8, APP, SNX33

Exact source: GO:0017038
